Nfic (nuclear factor I/C)
Mus musculus, TransmiR v3, literature

Activated microRNAs (1):
- mmu-mir-200b: C17.2, Luciferase reporter assay; PMID 34930914
